L-698532
Homo sapiens, Probes & Drugs

Targets (7):
- GRIN2C (glutamate ionotropic receptor NMDA type subunit 2C): biochemical pActivity 6.77
- GRIN1 (glutamate ionotropic receptor NMDA type subunit 1): biochemical pActivity 6.77
- GRIN2D (glutamate ionotropic receptor NMDA type subunit 2D): biochemical pActivity 6.77
- GRIN3A (glutamate ionotropic receptor NMDA type subunit 3A): biochemical pActivity 6.77
- GRIN2B (glutamate ionotropic receptor NMDA type subunit 2B): biochemical pActivity 6.77
- GRIN3B (glutamate ionotropic receptor NMDA type subunit 3B): biochemical pActivity 6.77
- GRIN2A (glutamate ionotropic receptor NMDA type subunit 2A): biochemical pActivity 6.77
